Organism: Homo sapiens
Source: Harmonizome dataset Pathway Commons Protein-Protein Interactions
Set type: interacting protein
Association: protein-protein associations from low-throughput or high-throughput protein-protein interaction data
Measurement: association by data aggregation

Genes (151):
ACIN1, ADNP, AGPS, AIFM1, AKAP8, AKAP8L, ATAD2, ATG2A, ATP2A3, ATP5MK, AURKA, BAG2, BAG5, BAZ1B, BCLAF1, BDH1, CAD, CALU, CCT3, CCT4, CEBPZ, CLPB, CPT1A, DDX20, DDX27,
DICER1, DKC1, DNAJA1, DNAJA2, DNAJA3, DNAJB1, DNAJB11, DNAJB2, DNAJB6, DNAJC7, DNTTIP2, EBNA1BP2, EIF3I, ERLIN2, ETV5, GCFC2, GCN1, GEMIN2, GEMIN4, GNAI3, GYG1, H1-10, H3C2, HDAC11, HEATR1,
HHIP, HJURP, HNF1A, HSD17B12, HSPBP1, HUWE1, IGF2BP3, IK, IKZF1, KDM1A, KRT31, KRT33B, KRT35, KRT36, KRT85, MAGED2, MAIP1, MCCC2, MDN1, MLF2, MSH6, MYCBP2, NDUFA10, NDUFAF3, NOP2,
NOP56, NUP133, NUP153, NUP85, NUP93, NUP98, OBI1, PAXBP1, PDCD11, PES1, PHB1, PHIP, PML, PNN, POLR2A, POLR2B, PPAN, PPP6R1, PPP6R3, PRKDC, PRPF6, RAB1A, RAB5C, RB1, RBM12B-AS1,
RBM14, RBM22, RBM28, RBM34, RCN1, RCN2, RCOR2, RIF1, RRP12, RUNX1, SEC16A, SEC61B, SF3A1, SF3B2, SLC25A12, SLC25A42, SMC1A, SMC3, SMC4, SMN2, SNW1, SON, SPTLC2, SRRM2, STAG1,
STIP1, SUGT1, SUPT5H, SYNE2, TFIP11, THRAP3, TTC27, TTC4, TTF2, UBR5, UTP14A, UTP18, UTP4, UTP6, WDR33, WDR36, WDR45, WDR74, WRNIP1, XAB2, YBX2, YBX3, YLPM1, ZFR, ZMYM2,
ZNF326

Gene list: ATG2B
autophagy related 2B.  (NCBI Entrez Gene Database, 55102)
Link: http://www.ncbi.nlm.nih.gov/gene/55102
